Organism: Escherichia coli K-12 MG1655
Source: iModulonDB, dataset modulome
Method: independent component analysis of an RNA expression compendium
Expression variance explained: 0.08%

Member genes:
- cysA (b2422): sulfate/thiosulfate ABC transporter ATP binding subunit [Inorganic ion transport and metabolism]
- cysU (b2424): sulfate/thiosulfate ABC transporter inner membrane subunit CysU [Inorganic ion transport and metabolism]
- cysP (b2425): thiosulfate/sulfate ABC transporter periplasmic binding protein CysP [Inorganic ion transport and metabolism]
- cysC (b2750): adenylyl-sulfate kinase [Nucleotide transport and metabolism]
- cysH (b2762): phosphoadenosine phosphosulfate reductase [Amino acid transport and metabolism]
- cysI (b2763): sulfite reductase, hemoprotein subunit [Coenzyme transport and metabolism]
- metE (b3829): cobalamin-independent homocysteine transmethylase [Amino acid transport and metabolism]
- ytiD (b4721): protein YtiD

iModulon: Cysteine-2 iModulon
Regulator: CysB
Function: Cysteine biosynthesis, sulfate assimilation
Category: Amino Acid Metabolism
Overlap with the known regulon: precision 75%, recall 19%
